Organism: Candida tropicalis MYA-3404
Source: Gene Ontology annotations
Aspect: molecular function
Evidence codes: IEA electronic annotation

Genes annotated directly (1):
- DNA2 (bifunctional ATP-dependent DNA helicase/ssDNA endodeoxyribonuclease): enables, IEA

GO term: 5'-flap endonuclease activity
Catalysis of the cleavage of a 5' flap structure in DNA, but not other DNA structures; processes the 5' ends of Okazaki fragments in lagging strand DNA synthesis.
Identifier: GO:0017108
Synonyms: 5' flap endonuclease activity
Parent terms: is a DNA endonuclease activity, producing 5'-phosphomonoesters; is a flap endonuclease activity
